Organism: Homo sapiens
Source: Harmonizome dataset CM4AI U2OS Cell Map Protein Localization Assemblies
Set type: biological term
Association: protein-biological term associations from integrated AP-MS interactions and IF imaging
Measurement: association by data aggregation

Genes (67):
PMPCB, RHOT2, FBXW5, MRPL57, MRPL19, DLGAP3, FAM120A, MRPS2, MRPL54, MRPL39, GTPBP3, MRPS25, YARS2, LRP2, MRPL14, MTIF2, FASTKD2, MRPL42, MRPS10, MALSU1, NGRN, MRPL37, MRPL47, MRPL40, MRPL53,
MRPL46, GADD45GIP1, NOA1, MRPL10, PMPCA, PSMG4, MRPL38, MRPL30, MRPL41, MRPS22, MRPL12, MMAB, THOC7, MRPS21, PTCD3, SELENOO, OXCT1, MRPL9, MRPL51, MRPS18B, MRPS14, MTERF3, MRPL15, MRPL23, COQ3,
MRPL58, GPT2, MRPL52, MRPS9, MRPS11, EGLN1, MRPS5, MRPS23, MRPS7, MRPS26, MRPS34, MRPS27, MRPL44, MRPL50, MRPL48, MRPS15, MRM1

Gene list: Mitochondrial ribosome
A ribosome found in the mitochondrion of a eukaryotic cell; contains a characteristic set of proteins distinct from those of cytosolic ribosomes. (Gene Ontology, GO_0005761)
